Relations of Homo sapiens SELENOV in curated interaction databases, through Pathway Commons

SELENOV interacts with APPBP2 (IntAct/BioGRID) [PMID 25416956]; EFHC1 (IntAct/BioGRID) [PMID 32296183]; GOLGA2 (IntAct/BioGRID) [PMID 25416956]; HSF2BP (IntAct/BioGRID) [PMID 32296183]; NTAQ1 (IntAct/BioGRID) [PMID 32296183]; PAXIP1 (BioGRID) [PMID 22990118]; PIN1 (IntAct/BioGRID) [PMID 32296183]; PRR20A (BioGRID) [PMID 25416956]; PRR20B (BioGRID) [PMID 25416956]; PRR20C (IntAct/BioGRID) [PMID 25416956]; PRR20D (BioGRID) [PMID 25416956]; PRR20E (BioGRID) [PMID 25416956]; QRICH1 (IntAct/BioGRID) [PMID 32296183]; ZMIZ2 (IntAct/BioGRID) [PMID 25416956]; ZMYND19 (IntAct/BioGRID) [PMID 25416956, 32296183].